Organism: Homo sapiens
Source: CellMarker 2.0
Tissue: Liver
Condition: Primary liver cancer

Marker genes (2):
- AFP (alpha fetoprotein): experiment (PMID 30485423)
- Albumin: experiment (PMID 30485423)

Cell type: Hepatocyte, Liver, Primary liver cancer
Cell Ontology: CL:0000182
Papers: Application of patient-derived liver cancer cells for phenotypic characterization and therapeutic target identification. International journal of cancer 2019 (PMID 30485423)
